GO term: guanine nucleotide transmembrane transporter activity
Species: Bos taurus
Database: Gene Ontology annotations
Description: Enables the transfer of guanine nucleotides (GMP, GDP, and GTP) from one side of a membrane to the other.
Identifier: GO:0001409
Parent terms: is a purine nucleotide transmembrane transporter activity
Child terms with annotated genes: cyclic-GMP-AMP transmembrane transporter activity (2)
Aspect: molecular function
Evidence codes: IEA electronic annotation

Genes annotated directly (1):
- SLC17A9 (solute carrier family 17 member 9): enables, IEA

Further genes annotated to more specific terms (2):
SLC19A1, SLC46A2
